Organism: Arabidopsis thaliana
Source: Gene Ontology annotations
Aspect: molecular function
Evidence codes: IBA biological aspect of ancestor; IEA electronic annotation; ISS sequence or structural similarity

Genes annotated directly (1):
- AT2G16790 (P-loop containing nucleoside triphosphate hydrolases superfamily protein): enables, IEA; ISS; IBA

GO term: gluconokinase activity
Catalysis of the reaction: D-gluconate + ATP = 6-phospho-D-gluconate + ADP + 2 H+.
Identifier: GO:0046316
Parent terms: is a kinase activity; is a phosphotransferase activity, alcohol group as acceptor
